Organism: Sus scrofa
Source: Gene Ontology annotations
Aspect: cellular component
Evidence codes: IEA electronic annotation

Genes annotated directly (3):
- AGRN (agrin): located in, IEA
- HSPG2 (heparan sulfate proteoglycan 2): located in, IEA
- LAMA1 (laminin subunit alpha 1): located in, IEA

GO term: gel phase of basement membrane
Gel formed of proteglycans filling the basement membrane ECM space.
Identifier: GO:0140148
Parent terms: is a external encapsulating structure; part of basement membrane
